spinal cord (part 8 of 13)
Mus musculus, Alliance of Genome Resources curated wild-type expression

Identifier: EMAPA:17577
Parent terms: part of central nervous system
Child terms with annotated genes: spinal cord floor plate (170); spinal cord lateral wall (1564); spinal cord roof plate (63); tail spinal cord (23); spinal cord meninges (141); spinal cord lumen (5); spinal cord central canal (38); spinal cord ependymal layer (7); spinal cord gray matter (279); spinal cord vascular element (22); spinal cord white matter (102); spinal cord region (164); cauda equina (4); spinal cord column (14)
Aspect: anatomical structure
Further genes annotated only to more specific terms: 707

Genes expressed here, continued:
- Prag1: (TS20, RNA in situ) PMID:25038227
- Atp6v1f: (TS22, RNA in situ) PMID:14681479; (TS23, RNA in situ) PMID:21267068
- Tmem131l: (TS22, RNA in situ) PMID:17953485; (TS22, RNA in situ) PMID:14681479
- Nid1: (TS28, RT-PCR); (TS20, northern) PMID:8359228
- Gcat: (TS22, RNA in situ) PMID:14681479
- Pde3a: (TS22, RNA in situ) PMID:14681479
- Prim1: (TS22, RNA in situ) PMID:14681479
- Rbm3: (TS27, RNA in situ) PMID:16033648; (TS21, RNA in situ) PMID:16033648
- Morn4: (TS23, RNA in situ) PMID:21267068
- Nsg1: (TS21, RNA in situ) PMID:37524711; (TS23, RNA in situ) PMID:16602821; 3 more
- Pon1: (TS28, RT-PCR)
- Katnb1: (TS28, knock-in reporter) PMID:24194600
- Lpar6: (TS28, knock-in reporter) PMID:24194600
- A4galt: (TS28, knock-in reporter) PMID:24194600
- Pqbp1: (TS26, immunohistochemistry) PMID:16190883; (TS23, RNA in situ) PMID:16190883; 1 more
- Pkib: (TS28, RT-PCR)
- Ccn3: (TS23, RNA in situ) PMID:16602821; (TS28, RNA in situ) PMID:16602821
- Ube3c: (TS22, RNA in situ) PMID:14681479; (TS28, knock-in reporter) PMID:24194600
- Col6a2: (TS22, RNA in situ) PMID:12466854
- Notch4: (TS28, RNA in situ) PMID:16602821; (TS28, RT-PCR); 1 more
- Jag1: (TS23, RNA in situ) PMID:16602821; (TS28, RNA in situ) PMID:16602821
- Cstf2t: (TS23, RNA in situ) PMID:21267068
- Sgip1: (TS23, RNA in situ) PMID:21267068
- Gpx8 (glutathione peroxidase 8 (putative)): (TS22, RNA in situ) PMID:14681479; (TS23, RNA in situ) PMID:21267068
- Setmar: (TS22, RNA in situ) PMID:14681479
- Dap3: (TS23, RNA in situ) PMID:16602821; (TS28, RNA in situ) PMID:16602821
- Stx16: (TS28, knock-in reporter) PMID:24194600
- Lats2: (TS28, knock-in reporter); (TS28, RT-PCR)
- Rab24 (RAB24, member RAS oncogene family): (TS28, knock-in reporter) PMID:24194600
- Onecut1: (TS27, RT-PCR) PMID:23669529; (TS22, immunohistochemistry) PMID:39479525; 1 more
- Ring1: (TS21, RNA in situ) PMID:15618518
- Creb3: (TS27, RNA in situ) PMID:15618518; (TS21, RNA in situ) PMID:15618518
- Ier3ip1: (TS23, RNA in situ) PMID:21267068
- Bcl11b: (TS21, RNA in situ) PMID:15618518; (TS27, RNA in situ) PMID:15618518; 3 more
- Cast: (TS28, knock-in reporter) PMID:24194600
- A830039N20Rik: (TS23, RNA in situ) PMID:21267068
- Neto1: (TS23, RNA in situ) PMID:15464227; (TS28, RNA in situ) PMID:15464227; 1 more
- Trim9: (TS28, western) PMID:20085810; (TS28, RNA in situ) PMID:16602821; 7 more
- Glrb: (TS22, RNA in situ) PMID:14681479; (TS23, RNA in situ) PMID:7891186
- Cstb: (TS22, RNA in situ) PMID:12466854
- Htra2: (TS28, knock-in reporter) PMID:24194600
- Hmgcll1: (TS22, RNA in situ) PMID:14681479
- Eif3h: (TS28, RNA in situ) PMID:16602821; (TS23, RNA in situ) PMID:16602821
- Ppm1n (protein phosphatase, Mg2+/Mn2+ dependent, 1N (putative)): (TS23, RNA in situ) PMID:16602821; (TS28, RNA in situ) PMID:16602821
- Gabrr3: (TS23, RNA in situ) PMID:16602821; (TS28, RNA in situ) PMID:16602821
- Iqgap2: (TS28, knock-in reporter) PMID:24194600
- Pde10a: (TS23, RNA in situ) PMID:21267068; (TS22, RNA in situ) PMID:14681479
- Lhx1: (TS27, RNA in situ) PMID:15618518; (TS22, RNA in situ) PMID:14681479; 7 more
- Mertk: (TS23, RNA in situ) PMID:16602821; (TS28, RNA in situ) PMID:16602821
- Eif1b: (TS28, knock-in reporter) PMID:24194600
- Tm7sf2: (TS22, RNA in situ) PMID:14681479
- Rbp1: (TS20, immunohistochemistry) PMID:1685115; (TS21, RNA in situ) PMID:15765518; 3 more
- Hnrnph1: (TS27, RNA in situ) PMID:16033648
- Zfp599: (TS23, RNA in situ) PMID:21267068
- Nell2: (TS21, RNA in situ) PMID:22157752
- Bicd2: (TS28, RNA in situ) PMID:16602821; (TS23, RNA in situ) PMID:16602821
- Cnr2: (TS23, RNA in situ) PMID:16602821; (TS28, RNA in situ) PMID:16602821
- Gp1bb: (TS28, RNA in situ) PMID:16602821; (TS23, RNA in situ) PMID:16602821
- Ceacam1: (TS28, RNA in situ) PMID:16602821; (TS23, RNA in situ) PMID:16602821
- Pelo: (TS28, western) PMID:30707697
- Atxn1: (TS21, RNA in situ) PMID:15618518
- Rgs3: (TS20, RNA in situ) PMID:19243017
- Hmgn2 (high mobility group nucleosomal binding domain 2): (TS28, knock-in reporter) PMID:24194600
- Nr1d1: (TS27, RNA in situ) PMID:15618518; (TS28, knock-in reporter) PMID:24194600
- Etv3: (TS21, RNA in situ) PMID:15618518; (TS28, RNA in situ) PMID:16602821; 1 more
- Nckap5l: (TS23, RNA in situ) PMID:16602821; (TS28, RNA in situ) PMID:16602821
- Phf2 (PHD finger protein 2): (TS22, RNA in situ) PMID:14681479
- Lrrc4: (TS23, RNA in situ) PMID:25826454; (TS23, RNA in situ) PMID:21267068; 2 more
- Idnk (IDNK gluconokinase): (TS23, RNA in situ) PMID:21267068
- Veph1: (TS22, RNA in situ) PMID:15388229; (TS20, RNA in situ) PMID:15388229
- Rrm2b: (TS22, RNA in situ) PMID:14681479
- Dpysl4: (TS22, RNA in situ) PMID:14681479
- Syndig1l: (TS28, knock-in reporter) PMID:24194600
- Nop14: (TS23, RNA in situ) PMID:21267068
- Zbtb46 (zinc finger and BTB domain containing 46): (TS28, knock-in reporter) PMID:24194600
- Nrsn1: (TS23, RNA in situ) PMID:21267068; (TS28, knock-in reporter) PMID:24194600
- Ncald: (TS28, knock-in reporter) PMID:24194600; (TS23, RNA in situ) PMID:21267068
- Dchs2: (TS20, RNA in situ) PMID:16059920
- Homer1: (TS28, RNA in situ) PMID:16602821; (TS23, RNA in situ) PMID:16602821; 1 more
- Prnp: (TS23, RNA in situ) PMID:16602821; (TS20, immunohistochemistry) PMID:17504807; 3 more
- Lypd1: (TS20, RNA in situ) PMID:16236524; (TS23, RNA in situ) PMID:21267068
- Tra2a: (TS21, RNA in situ) PMID:16033648
- Rabggtb: (TS21, RNA in situ) PMID:9031634
- Calcb: (TS22, RNA in situ) PMID:14681479
- C1galt1: (TS22, RNA in situ) PMID:14681479
- Tmem178b: (TS20, RNA in situ) PMID:19243017
- Ptprs: (TS22, RNA in situ) PMID:9784606; (TS24, RNA in situ) PMID:9784606; 5 more
- Slc6a1: (TS24, immunohistochemistry) PMID:24412234; (TS20, immunohistochemistry) PMID:24412234; 8 more
- Pon2: (TS28, RT-PCR); (TS28, knock-in reporter) PMID:24194600
- Chsy1: (TS22, RNA in situ) PMID:14681479
- Map2k6: (TS22, RNA in situ) PMID:14681479; (TS28, RT-PCR)
- Gabrg1: (TS28, RNA in situ) PMID:16602821; (TS23, RNA in situ) PMID:16602821
- Ptch1: (TS23, RNA in situ) PMID:16602821; (TS28, RNA in situ) PMID:16602821
- Cmpk1: (TS22, RNA in situ) PMID:14681479
- Fancc: (TS24, RNA in situ) PMID:8789444; (TS21, RNA in situ) PMID:8789444
- Spire2: (TS23, RNA in situ) PMID:20723621; (TS21, RNA in situ) PMID:20723621
- Fgd4: (TS23, RNA in situ) PMID:21267068
- Acot3: (TS22, RNA in situ) PMID:14681479
- Brwd1: (TS20, RNA in situ) PMID:12889071; (TS21, RNA in situ) PMID:16033648; 4 more
- Faf1: (TS28, RT-PCR)
- Cmpk2: (TS28, knock-in reporter) PMID:24194600
- Dmbx1: (TS23, RNA in situ) PMID:16602821; (TS22, RNA in situ) PMID:14681479; 5 more
- Atp6v1a: (TS22, RNA in situ) PMID:14681479
- Lrp10: (TS23, RNA in situ) PMID:16602821; (TS28, RNA in situ) PMID:16602821
- Zfp830: (TS28, knock-in reporter) PMID:24194600
- Nefm (neurofilament, medium polypeptide): (TS28, western) PMID:21486449; (TS28, western) PMID:16817202; 14 more
- Fitm2: (TS28, knock-in reporter) PMID:24194600
- Otp: (TS22, RNA in situ) PMID:7913821; (TS22, RNA in situ) PMID:14681479; 4 more
- Grin3b: (TS23, RNA in situ) PMID:16602821; (TS28, RNA in situ) PMID:16602821
- Pld2: (TS22, RNA in situ) PMID:14681479
- Cntnap1: (TS28, immunohistochemistry) PMID:18490449
- Dusp12: (TS28, RNA in situ) PMID:16602821; (TS23, RNA in situ) PMID:16602821
- Rtn4ip1: (TS28, knock-in reporter) PMID:24194600
- Olig3: (TS20, knock-in reporter) PMID:16145668; (TS22, knock-in reporter) PMID:16145668; 12 more
- Tacr1: (TS22, RNA in situ) PMID:14681479
- Tmem106b: (TS28, knock-in reporter) PMID:24194600
- Mtor: (TS23, RNA in situ) PMID:16602821; (TS28, RNA in situ) PMID:16602821
- Sesn1: (TS28, knock-in reporter) PMID:24194600
- Farsa: (TS22, RNA in situ) PMID:14681479
- Nptx1 (neuronal pentraxin 1): (TS23, RNA in situ) PMID:16602821; (TS28, RNA in situ) PMID:16602821
- Atrx: (TS22, RNA in situ) PMID:14681479; (TS21, RNA in situ) PMID:21672208; 1 more
- Dnd1: (TS21, RNA in situ) PMID:16033648
- Mettl28: (TS28, knock-in reporter) PMID:24194600
- Lrp1b: (TS28, RT-PCR) PMID:15963947
- Neto2: (TS23, RNA in situ) PMID:15464227; (TS23, RNA in situ) PMID:16602821; 3 more
- Acsm2: (TS28, knock-in reporter) PMID:24194600
- Cyp27a1: (TS28, RNA in situ) PMID:16602821; (TS23, RNA in situ) PMID:16602821
- Ass1: (TS22, RNA in situ) PMID:14681479
- S100b: (TS22, RNA in situ) PMID:12466854; (TS22, RNA in situ) PMID:14681479; 1 more
- Snrpa1: (TS21, RNA in situ) PMID:16033648; (TS27, RT-PCR) PMID:20019802; 4 more
- Mapk11: (TS23, RNA in situ) PMID:21267068; (TS28, knock-in reporter) PMID:24194600
- Cops5: (TS27, RNA in situ) PMID:15618518; (TS27, RNA in situ) PMID:16033648; 1 more
- Rnf13: (TS28, knock-in reporter) PMID:24194600
- Ptms: (TS28, knock-in reporter) PMID:24194600
- Ska2: (TS28, knock-in reporter) PMID:24194600
- Bmx: (TS23, RNA in situ) PMID:16602821; (TS28, RNA in situ) PMID:16602821
- Cxcr4: (TS22, immunohistochemistry) PMID:15756692; (TS23, RNA in situ) PMID:16602821; 2 more
- Ets2: (TS20, RNA in situ) PMID:12128217
- Inpp5a: (TS22, RNA in situ) PMID:14681479
- Bbs2: (TS23, RNA in situ) PMID:16602821; (TS28, RNA in situ) PMID:16602821
- Grhl1: (TS23, RNA in situ) PMID:16602821; (TS28, RNA in situ) PMID:16602821
- Krit1: (TS20, RNA in situ) PMID:12204286; (TS28, RNA in situ) PMID:16602821; 4 more
- Arhgef11 (Rho guanine nucleotide exchange factor 11): (TS28, knock-in reporter) PMID:24194600
- Pgam1: (TS22, RNA in situ) PMID:14681479; (TS22, RNA in situ) PMID:17626619
- Trpc1: (TS27, RNA in situ) PMID:17480026
- Sptan1: (TS23, RNA in situ) PMID:21267068
- Nlgn3: (TS23, RNA in situ) PMID:16602821; (TS28, RNA in situ) PMID:16602821
- Dusp22: (TS22, RNA in situ) PMID:14681479
- Plch1: (TS22, RNA in situ) PMID:14681479
- Wdr13: (TS23, RNA in situ) PMID:16602821; (TS28, RNA in situ) PMID:16602821
- Gdi1 (GDP dissociation inhibitor 1): (TS20, RNA in situ) PMID:7543319; (TS23, RNA in situ) PMID:21267068
- Flot1: (TS22, RNA in situ) PMID:14681479
- Cd83: (TS23, RNA in situ) PMID:25826454
- Abcb6: (TS28, RNA in situ) PMID:16602821; (TS23, RNA in situ) PMID:16602821
- Pou3f1: (TS27, RNA in situ) PMID:15618518; (TS22, RNA in situ) PMID:14681479; 3 more
- Fem1b: (TS28, RNA in situ) PMID:16602821; (TS23, RNA in situ) PMID:16602821
- Cyp2u1: (TS28, knock-in reporter) PMID:24194600
- Fat4: (TS22, RNA in situ) PMID:16059920; (TS22, RNA in situ) PMID:32182215
- Cacna1s: (TS28, RNA in situ) PMID:16602821; (TS28, western) PMID:31199454; 1 more
- Agpat5: (TS22, RNA in situ) PMID:14681479; (TS23, RNA in situ) PMID:21267068
- Ddr2: (TS28, RNA in situ) PMID:16602821; (TS23, RNA in situ) PMID:16602821
- Hs3st1: (TS22, RNA in situ) PMID:14681479
- Pms1: (TS21, RNA in situ) PMID:15618518
- Hmox2: (TS22, RNA in situ) PMID:14681479
- Slc25a22: (TS22, RNA in situ) PMID:14681479; (TS23, RNA in situ) PMID:21267068
- Lap3: (TS22, RNA in situ) PMID:14681479
- Kdm4a: (TS21, RNA in situ) PMID:15618518
- Trpv4: (TS28, RNA in situ) PMID:16602821; (TS23, RNA in situ) PMID:16602821
- Mboat7 (membrane bound O-acyltransferase domain containing 7): (TS28, knock-in reporter) PMID:24194600; (TS22, RNA in situ) PMID:14681479
- Ssbp2: (TS23, RNA in situ) PMID:21267068; (TS28, knock-in reporter) PMID:24194600; 2 more
- Vim: (TS22, RNA in situ) PMID:14681479; (TS21, immunohistochemistry) PMID:18231966
- Slc15a2: (TS22, RNA in situ) PMID:14681479
- Map1b: (TS27, western) PMID:11085878; (TS28, RNA in situ) PMID:16602821; 3 more
- Ccl9: (TS28, RT-PCR)
- Zfp862-ps: (TS27, RNA in situ) PMID:15618518
- Wnt10b: (TS22, RNA in situ) PMID:14681479; (TS20, northern) PMID:8875992; 1 more
- Prpf6: (TS28, knock-in reporter) PMID:24194600; (TS21, RNA in situ) PMID:16033648
- Cacng1: (TS28, RNA in situ) PMID:16602821; (TS23, RNA in situ) PMID:16602821
- Isl1: (TS21, western) PMID:26965372; (TS22, RNA in situ) PMID:14681479; 47 more
- Pip5k1c: (TS22, RNA in situ) PMID:14681479; (TS28, knock-in reporter) PMID:24194600; 1 more
- Csnk2b: (TS23, RNA in situ) PMID:21267068
- Naip1: (TS27, RT-PCR) PMID:11030753; (TS22, RT-PCR) PMID:11030753; 3 more
- Atp6v0c: (TS23, RNA in situ) PMID:16602821; (TS23, RNA in situ) PMID:21267068; 2 more
- Nek6: (TS22, RNA in situ) PMID:14681479; (TS26, RNA in situ) PMID:11744387
- Pfn2: (TS23, RNA in situ) PMID:21267068
- Cacybp: (TS23, RNA in situ) PMID:21267068
- Sim1: (TS20, RNA in situ) PMID:8221886; (TS28, RNA in situ) PMID:16602821; 1 more
- Ndrg3: (TS21, RNA in situ) PMID:15618518; (TS27, RNA in situ) PMID:15618518
- Fkbp3: (TS22, RNA in situ) PMID:14681479; (TS23, RNA in situ) PMID:15908283; 1 more
- Xbp1: (TS28, RT-PCR) PMID:18528784; (TS27, RNA in situ) PMID:15618518; 1 more
- Tspan18 (tetraspanin 18): (TS28, knock-in reporter) PMID:24194600
- Fmr1: (TS28, RNA in situ) PMID:16602821; (TS21, RNA in situ) PMID:16033648; 3 more
- Slc20a1: (TS23, RNA in situ) PMID:21267068
- Rapgef1 (Rap guanine nucleotide exchange factor (GEF) 1): (TS28, knock-in reporter) PMID:24194600
- Rnd3: (TS28, RNA in situ) PMID:16602821; (TS23, RNA in situ) PMID:16602821
- Prnd: (TS21, RNA in situ) PMID:15094508
- Usp3: (TS28, knock-in reporter) PMID:24194600
- Rxra: (TS26, RNA in situ) PMID:19741146; (TS27, RNA in situ) PMID:19741146; 1 more
- Hoxd9: (TS23, RNA in situ) PMID:21267068; (TS22, RNA in situ) PMID:2569970; 4 more
- Casr: (TS28, RNA in situ) PMID:16602821; (TS23, RNA in situ) PMID:16602821
- Alg2: (TS28, knock-in reporter) PMID:24194600; (TS22, RNA in situ) PMID:14681479
- Lmo2: (TS22, RNA in situ) PMID:14681479
- Pabpc1: (TS27, RNA in situ) PMID:16033648
- Sufu: (TS28, knock-in reporter) PMID:24194600; (TS23, RNA in situ) PMID:16602821; 3 more
- Kcnh3: (TS28, knock-in reporter) PMID:24194600
- Ripk1: (TS20, immunohistochemistry) PMID:21368761
- Ercc5: (TS28, RNA in situ) PMID:16602821; (TS23, RNA in situ) PMID:16602821
- Ica1 (islet cell autoantigen 1): (TS28, knock-in reporter) PMID:24194600
- Ppp1r35: (TS28, knock-in reporter) PMID:24194600
- Cd22: (TS28, RT-PCR)
- Leprotl1 (leptin receptor overlapping transcript-like 1): (TS28, knock-in reporter) PMID:24194600
- Prmt6 (protein arginine N-methyltransferase 6): (TS27, RNA in situ) PMID:16033648; (TS21, RNA in situ) PMID:16033648
- Nsd3: (TS28, knock-in reporter) PMID:24194600
- Ifrd2: (TS25, RNA in situ) PMID:9722946
- Gpatch3: (TS23, RNA in situ) PMID:21267068
- Sox21: (TS27, RNA in situ) PMID:15618518; (TS21, RNA in situ) PMID:15618518
- Pkd2: (TS28, RNA in situ) PMID:16602821; (TS21, knock-in reporter) PMID:30378388; 1 more
- Neurod2: (TS21, RNA in situ) PMID:15618518; (TS27, RNA in situ) PMID:15618518
- Hoxb7: (TS21, RNA in situ) PMID:15618518; (TS22, northern) PMID:2566383; 4 more
- Chl1: (TS27, RNA in situ) PMID:25826454; (TS22, RNA in situ) PMID:25826454; 4 more
- Arl15 (ADP-ribosylation factor-like 15): (TS28, knock-in reporter) PMID:24194600
- Pam16: (TS20, immunohistochemistry) PMID:12704206; (TS22, immunohistochemistry) PMID:12704206; 1 more
- Dvl3: (TS23, RNA in situ) PMID:21267068; (TS28, RT-PCR)
- Emc10 (ER membrane protein complex subunit 10): (TS28, knock-in reporter) PMID:24194600
- Eml2: (TS28, knock-in reporter) PMID:24194600
- Akna (AT-hook transcription factor): (TS28, RNA in situ) PMID:16602821; (TS23, RNA in situ) PMID:16602821
- Foxj2: (TS23, RNA in situ) PMID:16602821; (TS22, RNA in situ) PMID:14681479; 1 more
- Fabp3: (TS28, RT-PCR); (TS22, RNA in situ) PMID:14681479
- Ttc39c: (TS23, RNA in situ) PMID:21267068
- Eef1akmt2: (TS28, knock-in reporter) PMID:24194600
- Zfp689: (TS28, knock-in reporter) PMID:24194600
- Arnt: (TS23, immunohistochemistry) PMID:11074397; (TS25, RNA in situ) PMID:12502753; 3 more
- Hsf1: (TS28, knock-in reporter) PMID:24194600
- Prkd3: (TS22, RNA in situ) PMID:14681479
- Fn1: (TS20, immunohistochemistry) PMID:8937746
- Nxt1: (TS27, RNA in situ) PMID:16033648; (TS21, RNA in situ) PMID:16033648
- Ncor1: (TS23, RNA in situ) PMID:16602821; (TS22, RNA in situ) PMID:14681479; 1 more
- Sh3tc2: (TS28, knock-in reporter) PMID:24194600
- Klf17: (TS21, RNA in situ) PMID:15618518
- Rwdd2b (RWD domain containing 2B): (TS22, RNA in situ) PMID:12466854
- Cdh18: (TS28, RNA in situ) PMID:16602821
- Fgfr4: (TS22, RNA in situ) PMID:14681479; (TS22, RNA in situ) PMID:16123981; 2 more
- Ivd: (TS22, RNA in situ) PMID:14681479
- Parg: (TS28, knock-in reporter) PMID:24194600
- Acss2: (TS26, RT-PCR) PMID:32266943; (TS22, RNA in situ) PMID:14681479; 1 more
- Aspa (aspartoacylase): (TS22, RNA in situ) PMID:14681479; (TS23, RNA in situ) PMID:16602821; 1 more
- Enpp2: (TS23, RNA in situ) PMID:16602821; (TS28, RNA in situ) PMID:16602821; 1 more
- Grm7: (TS28, knock-in reporter); (TS28, RT-PCR)
- Kalrn: (TS23, RNA in situ) PMID:25826454
- Igfbp4: (TS28, RT-PCR) PMID:10888943; (TS22, RT-PCR) PMID:10888943
- Grk2: (TS23, RNA in situ) PMID:16602821; (TS28, RNA in situ) PMID:16602821
- Ifi44: (TS23, RNA in situ) PMID:16602821; (TS28, RNA in situ) PMID:16602821
- Bambi: (TS22, RNA in situ) PMID:14681479
- Foxb1: (TS27, RNA in situ) PMID:15618518; (TS22, RNA in situ) PMID:14681479; 4 more
- Pkn1: (TS28, knock-in reporter) PMID:24194600
- Trim71: (TS20, knock-in reporter) PMID:25883935
- Rap1gap: (TS23, RNA in situ) PMID:21267068
- Ak3: (TS22, RNA in situ) PMID:14681479
- Gpm6a: (TS22, RT-PCR) PMID:21714103; (TS23, RNA in situ) PMID:21267068
- Ikzf5: (TS28, knock-in reporter) PMID:24194600
- Kif15: (TS22, RNA in situ) PMID:14681479
- Matcap2 (microtubule associated tyrosine carboxypeptidase 2): (TS28, knock-in reporter) PMID:24194600
- Fgf9: (TS28, RT-PCR); (TS28, knock-in reporter) PMID:24194600; 1 more
- Kcnip3 (Kv channel interacting protein 3, calsenilin): (TS27, RNA in situ) PMID:16112838; (TS28, RNA in situ) PMID:16112838
- Shox2: (TS22, RNA in situ) PMID:22103411; (TS21, RNA in situ) PMID:15618518; 1 more
- Fgd1: (TS28, RT-PCR)
- Fxyd6: (TS23, RNA in situ) PMID:21267068
- Arhgap23: (TS28, knock-in reporter) PMID:24194600
- Marchf1: (TS23, RNA in situ) PMID:21267068
- Jag2: (TS20, RNA in situ) PMID:9486542; (TS23, RNA in situ) PMID:16602821; 2 more
- Habp4: (TS28, RNA in situ) PMID:16602821; (TS23, RNA in situ) PMID:16602821
- Rps6kl1: (TS28, knock-in reporter) PMID:24194600
- Ccz1: (TS23, RNA in situ) PMID:21267068
- Pde1c: (TS28, RT-PCR); (TS28, RNA in situ) PMID:16602821; 3 more
- Spaar (small regulatory polypeptide of amino acid response): (TS23, RNA in situ) PMID:21267068
- Parp9: (TS28, RNA in situ) PMID:16602821; (TS23, RNA in situ) PMID:16602821
- Ptger1: (TS28, RT-PCR)
- Ensa: (TS28, RNA in situ) PMID:16602821; (TS23, RNA in situ) PMID:16602821
- Casp2: (TS28, RT-PCR) PMID:10655542; (TS28, RT-PCR)
- Ptgs1: (TS22, RNA in situ) PMID:14681479
- Ctdsp1: (TS28, knock-in reporter) PMID:24194600
- Snw1: (TS22, RNA in situ) PMID:14681479
- Atg4c: (TS28, RNA in situ) PMID:16602821; (TS23, RNA in situ) PMID:16602821
- Mapk6: (TS22, RNA in situ) PMID:14681479
- Srpk2: (TS23, RNA in situ) PMID:21267068
- Strn: (TS28, RNA in situ) PMID:16602821; (TS23, RNA in situ) PMID:16602821
- Paqr7: (TS28, knock-in reporter) PMID:24194600
- Tex19.1: (TS23, RNA in situ) PMID:21267068
- Bicral: (TS22, RNA in situ) PMID:14681479
- Tmprss15: (TS22, RNA in situ) PMID:12466854
- Rexo4: (TS28, knock-in reporter) PMID:24194600
- Tec (tec protein tyrosine kinase): (TS20, RNA in situ) PMID:9419413; (TS23, RNA in situ) PMID:16602821; 1 more
- Csrnp3: (TS26, RNA in situ) PMID:17433858; (TS23, RNA in situ) PMID:21267068; 1 more
- Akap1: (TS27, RNA in situ) PMID:16033648; (TS21, RNA in situ) PMID:16033648
- Rcan1: (TS28, RNA in situ) PMID:11231093; (TS20, RNA in situ) PMID:11231093; 1 more
- Slc39a12: (TS22, RNA in situ) PMID:14681479
- Polr2e: (TS22, RNA in situ) PMID:14681479
- Lgals3bp: (TS28, RT-PCR)
- Ncoa2: (TS28, RNA in situ) PMID:16602821; (TS23, RNA in situ) PMID:16602821
- Cdk14: (TS22, RNA in situ) PMID:14681479
- Cops7a: (TS28, knock-in reporter) PMID:24194600
- Nudt5: (TS28, knock-in reporter) PMID:24194600
- Osr2: (TS27, RNA in situ) PMID:15618518
- Otub1: (TS28, knock-in reporter) PMID:24194600
- Hspb8: (TS22, RNA in situ) PMID:14681479
- Clgn: (TS28, RT-PCR)
- Slc35e4: (TS22, RNA in situ) PMID:14681479
- Snca: (TS27, immunohistochemistry) PMID:19885730; (TS23, RNA in situ) PMID:16602821; 5 more
- Aldoc: (TS22, RNA in situ) PMID:17626619; (TS22, RNA in situ) PMID:14681479; 3 more
- Syt10: (TS22, RNA in situ) PMID:14681479
- Znrd2 (zinc ribbon domain containing 2): (TS24, RNA in situ) PMID:10512749; (TS24, northern) PMID:10512749
- Nid2: (TS28, knock-in reporter) PMID:24194600
- Steap2: (TS28, knock-in reporter) PMID:24194600
- Mthfr: (TS23, RNA in situ) PMID:16602821; (TS22, RNA in situ) PMID:14681479; 1 more
- Pcx: (TS22, RNA in situ) PMID:14681479; (TS28, knock-in reporter) PMID:24194600
- Rasa1: (TS28, knock-in reporter) PMID:24194600
- Ptgis: (TS22, RNA in situ) PMID:14681479
- Hs6st3: (TS22, RNA in situ) PMID:14681479
- Ntrk1: (TS23, RNA in situ) PMID:16602821; (TS23, immunohistochemistry) PMID:17954614; 4 more
- Nfix: (TS21, RNA in situ) PMID:15618518; (TS22, RNA in situ) PMID:14681479; 2 more
- Grik2: (TS24, RT-PCR) PMID:23076118; (TS28, RNA in situ) PMID:23076118; 4 more
- Kras (Kras proto-oncogene, GTPase): (TS28, RT-PCR); (TS28, immunohistochemistry) PMID:9362444; 1 more
- Kcnj10: (TS28, knock-in reporter) PMID:24194600
- Igfbp5: (TS28, RNA in situ) PMID:16602821; (TS22, RT-PCR) PMID:10888943; 2 more
- G2e3: (TS20, knock-in reporter) PMID:18511420; (TS22, knock-in reporter) PMID:18511420
- Lgi3: (TS28, RT-PCR) PMID:16545924; (TS23, RT-PCR) PMID:16545924; 4 more
- Itch (itchy, E3 ubiquitin protein ligase): (TS28, knock-in reporter) PMID:24194600
- Snph: (TS28, knock-in reporter) PMID:24194600
- Mcm5: (TS21, northern) PMID:9601985; (TS22, RNA in situ) PMID:14681479
- Naip3: (TS28, RT-PCR) PMID:11030753
- Ryr3: (TS20, RT-PCR) PMID:26025922; (TS22, RT-PCR) PMID:26025922; 1 more
- Rbm15b: (TS21, RNA in situ) PMID:16033648
- Thsd1: (TS28, knock-in reporter) PMID:24194600
- Irak4: (TS28, RNA in situ) PMID:16602821; (TS23, RNA in situ) PMID:16602821
- Ntaq1: (TS28, knock-in reporter) PMID:24194600
- Sp7: (TS27, RNA in situ) PMID:15618518
- Gm5795: (TS23, RNA in situ) PMID:21267068
- Lztr1: (TS22, RNA in situ) PMID:14681479
- Ube2k: (TS22, RNA in situ) PMID:14681479
- Actl6a: (TS28, RNA in situ) PMID:16602821; (TS23, RNA in situ) PMID:16602821
- Bhlhb9: (TS23, RNA in situ) PMID:21267068
- Chic2: (TS28, knock-in reporter) PMID:24194600
- Map4: (TS26, western) PMID:11085878
- Donson: (TS22, RNA in situ) PMID:12466854
- Rnf220: (TS21, RNA in situ) PMID:15618518; (TS27, RNA in situ) PMID:15618518
- Rsf1: (TS21, RNA in situ) PMID:15618518; (TS27, RNA in situ) PMID:15618518
- Dnajb1: (TS23, RNA in situ) PMID:16602821; (TS28, RNA in situ) PMID:16602821
- Pml: (TS28, RT-PCR)
- Abcc5: (TS23, RNA in situ) PMID:21267068; (TS22, RNA in situ) PMID:14681479
- Zfp39: (TS21, RNA in situ) PMID:15618518
- Lsm1: (TS28, knock-in reporter) PMID:24194600
- Ndufb3: (TS22, RNA in situ) PMID:14681479
- Dgcr2: (TS28, RT-PCR) PMID:14614146; (TS28, RT-PCR); 2 more
- Tex2: (TS28, knock-in reporter) PMID:24194600
- Tkt: (TS22, RNA in situ) PMID:14681479; (TS28, RT-PCR)
- Slc12a2: (TS26, RNA in situ) PMID:11395011; (TS20, RNA in situ) PMID:11395011
- Gfm2: (TS23, RNA in situ) PMID:21267068
- Map3k1: (TS28, RT-PCR)
- Hmg20a (high mobility group 20A): (TS23, RNA in situ) PMID:21267068; (TS21, RNA in situ) PMID:15618518; 1 more
- Trerf1: (TS23, RNA in situ) PMID:12556907
- Lbx1: (TS22, knock-in reporter) PMID:12062039; (TS20, RT-PCR) PMID:38280229; 5 more
- Ficd: (TS28, knock-in reporter) PMID:24194600
- Cib2: (TS28, knock-in reporter) PMID:24194600; (TS28, knock-in reporter) PMID:28663585; 1 more
- Nsdhl: (TS22, RNA in situ) PMID:14681479
- Ube2e1: (TS22, RNA in situ) PMID:22783725; (TS20, RNA in situ) PMID:22783725; 1 more
- Antkmt: (TS28, knock-in reporter) PMID:24194600
- Rab2b: (TS23, RNA in situ) PMID:21267068
- Golga3: (TS28, knock-in reporter) PMID:24194600
- Ctps1: (TS22, RNA in situ) PMID:14681479
- Nr2c1: (TS21, RNA in situ) PMID:15618518
- Tmem51: (TS28, knock-in reporter) PMID:24194600
- Dnajc14: (TS28, knock-in reporter) PMID:24194600
- Hoxa10: (TS20, RNA in situ) PMID:7862151; (TS28, RT-PCR)
- Mapk8ip3: (TS28, western) PMID:10629060; (TS21, immunohistochemistry) PMID:11274738
- Vezt: (TS23, RNA in situ) PMID:21267068; (TS21, RNA in situ) PMID:20188128; 1 more
- Epo: (TS20, RNA in situ) PMID:19243017
- Dnajb12: (TS28, knock-in reporter) PMID:24194600
- Slc41a3: (TS22, RNA in situ) PMID:14681479
- Gstp1: (TS28, RNA in situ) PMID:16602821; (TS23, RNA in situ) PMID:16602821; 1 more
- Myh14: (TS24, RT-PCR) PMID:19240025; (TS28, RT-PCR) PMID:19240025; 1 more
- Rnf14: (TS21, RNA in situ) PMID:15618518
- Rab6b: (TS23, RNA in situ) PMID:21267068; (TS28, western) PMID:20360680
- Fam89b: (TS24, RNA in situ) PMID:10512749; (TS24, northern) PMID:10512749
- Ppp2r1a: (TS22, RNA in situ) PMID:14681479
- Hoxa3: (TS28, RT-PCR); (TS20, RNA in situ) PMID:2904354; 3 more
- Celf6 (CUGBP, Elav-like family member 6): (TS21, RNA in situ) PMID:16033648; (TS27, RNA in situ) PMID:16033648
- Dll4: (TS20, RNA in situ) PMID:19191219
- A330009N23Rik: (TS23, RNA in situ) PMID:21267068; (TS23, RNA in situ) PMID:16602821; 1 more
- Polr3k: (TS23, RNA in situ) PMID:21267068; (TS21, RNA in situ) PMID:15618518; 1 more
- Cycs: (TS28, immunohistochemistry) PMID:23395375
- Tmx2: (TS23, RNA in situ) PMID:21267068; (TS28, knock-in reporter) PMID:24194600
- Gpr65: (TS28, RT-PCR)
- Adarb2: (TS22, RNA in situ) PMID:14681479
- H3f3a (H3.3 histone A): (TS21, RNA in situ) PMID:9415489
- Gata3: (TS22, immunohistochemistry) PMID:39479525; (TS22, immunohistochemistry) PMID:23816521; 7 more
- Ubr4 (ubiquitin protein ligase E3 component n-recognin 4): (TS22, RNA in situ) PMID:14681479
- A2m: (TS28, RNA in situ) PMID:16602821
- Crip2 (cysteine rich protein 2): (TS21, RNA in situ) PMID:12128222; (TS21, RNA in situ) PMID:15618518
- Acvr2b: (TS23, RNA in situ) PMID:21267068; (TS23, RNA in situ) PMID:16602821; 4 more
- Dstn: (TS23, RNA in situ) PMID:21267068; (TS28, knock-in reporter) PMID:24194600
- Prpf8: (TS27, RNA in situ) PMID:16033648
- Cln5 (ceroid-lipofuscinosis, neuronal 5): (TS28, RNA in situ) PMID:16602821; (TS23, RNA in situ) PMID:16602821
- Rint1: (TS28, knock-in reporter) PMID:24194600
- Dnajc3: (TS28, RT-PCR)
- Ppp1r26: (TS28, knock-in reporter) PMID:24194600
- Nkx3-2 (NK3 homeobox 2): (TS22, RNA in situ) PMID:14681479; (TS28, RNA in situ) PMID:16602821; 1 more
- Ooep: (TS22, RNA in situ) PMID:14681479
- Cplx1: (TS28, RNA in situ) PMID:16602821; (TS23, RNA in situ) PMID:16602821; 1 more
- Grin3a: (TS28, knock-in reporter) PMID:24194600
- Dip2b: (TS28, RNA in situ) PMID:16602821; (TS23, RNA in situ) PMID:16602821; 1 more
- Lars1: (TS22, RNA in situ) PMID:14681479
- Epb41: (TS23, RNA in situ) PMID:16602821; (TS28, RNA in situ) PMID:16602821; 1 more
- Cfap276: (TS28, RT-PCR) PMID:31199454
- Kdm8: (TS28, knock-in reporter) PMID:24194600
- Dnm1: (TS20, western) PMID:10398046; (TS28, knock-in reporter) PMID:24194600; 6 more
- Dach2: (TS20, RNA in situ) PMID:11287190
- Atp1a1: (TS21, RNA in situ) PMID:15618518; (TS22, RNA in situ) PMID:14681479; 1 more
- Mmgt2: (TS28, knock-in reporter) PMID:24194600
- Sema3c: (TS21, RNA in situ) PMID:15869472; (TS20, RNA in situ) PMID:7748561; 4 more
- Tafa5: (TS23, RNA in situ) PMID:21267068
- Mcm3ap (minichromosome maintenance complex component 3 associated protein): (TS22, RNA in situ) PMID:12466854
- Sirt1: (TS28, RNA in situ) PMID:16602821; (TS23, RNA in situ) PMID:16602821; 3 more
- Ltbp2: (TS23, immunohistochemistry) PMID:19361779
- Syt16: (TS23, RNA in situ) PMID:21267068
- Mdh2: (TS22, RNA in situ) PMID:14681479; (TS22, RNA in situ) PMID:17626619
- Extl3: (TS20, RNA in situ) PMID:14618397; (TS22, RNA in situ) PMID:14681479
- Neurog2: (TS23, RNA in situ) PMID:16602821; (TS21, RNA in situ) PMID:15880651; 9 more
- Ptdss2: (TS22, RNA in situ) PMID:14681479
- Eva1c (eva-1 homolog C): (TS22, RNA in situ) PMID:12466854; (TS22, RNA in situ) PMID:14681479; 1 more
- Bach1: (TS22, RNA in situ) PMID:14681479; (TS28, knock-in reporter) PMID:24194600; 1 more
- Chrnb3: (TS28, RNA in situ) PMID:16602821; (TS23, RNA in situ) PMID:16602821
- Elovl5: (TS22, RNA in situ) PMID:14681479
- Il6st: (TS28, RT-PCR) PMID:11160399; (TS28, knock-in reporter) PMID:24194600
- Drosha: (TS23, RNA in situ) PMID:16602821; (TS28, RNA in situ) PMID:16602821
- Pea15a: (TS28, western) PMID:7861130
- Ackr5: (TS23, RNA in situ) PMID:16602821
- Aire: (TS22, RNA in situ) PMID:12466854
- Ctnnbip1: (TS28, knock-in reporter) PMID:24194600; (TS23, RNA in situ) PMID:21267068
- Dnajb9: (TS22, RNA in situ) PMID:14681479
- Septin7 (septin 7): (TS22, RNA in situ) PMID:14681479
- Kndc1: (TS20, RNA in situ) PMID:16099729; (TS25, RNA in situ) PMID:16099729; 1 more
- Bbs10: (TS28, knock-in reporter) PMID:24194600
- Plxna3: (TS21, RNA in situ) PMID:10520995; (TS21, RNA in situ) PMID:10520994; 7 more
- Dock8: (TS28, RNA in situ) PMID:16602821
- Eno3: (TS22, RNA in situ) PMID:17626619; (TS22, RNA in situ) PMID:14681479; 1 more
